Gene set: vascular sprouts
Species: Danio rerio
Database: FishEnrichr library Phenotype GeneRIF
Set type: genes linked to the term through PubMed papers that mention both

Genes (9):
etsrp fli1rs mafba flt4 cxcl12a ren vegfc rnf213a mir126a
